Organism: Homo sapiens
Source: Harmonizome dataset GO Biological Process Annotations
Set type: biological process
Association: gene-biological process associations from curated gene annotations
Measurement: association by literature curation

Genes (20):
- PDGFRA (platelet derived growth factor receptor alpha)
- OVOL2 (ovo like zinc finger 2)
- GATA4 (GATA binding protein 4)
- FGF10 (fibroblast growth factor 10)
- HNF1B (HNF1 homeobox B)
- PITX2 (paired like homeodomain 2)
- NIPBL (NIPBL cohesin loading factor)
- SHOX2 (SHOX homeobox 2)
- TCF7 (transcription factor 7)
- TCF7L2 (transcription factor 7 like 2)
- GLI3 (GLI family zinc finger 3)
- TCF21 (transcription factor 21)
- FGFR2 (fibroblast growth factor receptor 2)
- HLX (H2.0 like homeobox)
- SHH (sonic hedgehog signaling molecule)
- FOXF1 (forkhead box F1)
- SIX2 (SIX homeobox 2)
- IHH (Indian hedgehog signaling molecule)
- ID2 (inhibitor of DNA binding 2)
- SOX11 (SRY-box transcription factor 11)

Gene set: embryonic digestive tract morphogenesis
The process in which the anatomical structures of the digestive tract are generated and organized during embryonic development. The digestive tract is the anatomical structure through which food passes and is processed. (Gene Ontology, GO_0048557)
Link: http://amigo.geneontology.org/amigo/term/GO:0048557
